Organism: Danio rerio
Source: FishEnrichr library GO Biological Process 2018
Set type: genes annotated to a Gene Ontology biological process

Genes (32):
- cdon (cell adhesion associated, oncogene regulated)
- ptch2 (patched 2)
- dzip1 (DAZ interacting zinc finger protein 1)
- ankmy2a (ankyrin repeat and MYND domain containing 2a)
- emilin3a (elastin microfibril interfacer 3a)
- ift122 (intraflagellar transport 122 homolog (Chlamydomonas))
- sox4a (SRY-box transcription factor 4a)
- intu (inturned planar cell polarity protein)
- sox11a (SRY-box transcription factor 11a)
- rest (RE1-silencing transcription factor)
- hhip (hedgehog interacting protein)
- kif7 (kinesin family member 7)
- zic2a (zic family member 2 (odd-paired homolog, Drosophila), a)
- mosmob (modulator of smoothened b)
- ugdh (UDP-glucose 6-dehydrogenase)
- boc (BOC cell adhesion associated, oncogene regulated)
- arrb2b (arrestin, beta 2b)
- ift88 (intraflagellar transport 88 homolog)
- ptch1 (patched 1)
- sox4b (SRY-box transcription factor 4b)
- sox11b (SRY-box transcription factor 11b)
- mycbp (MYC binding protein)
- ankmy2b (ankyrin repeat and MYND domain containing 2b)
- gli1 (GLI family zinc finger 1)
- mgrn1a (mahogunin, ring finger 1a)
- rerea (arginine-glutamic acid dipeptide (RE) repeats a)
- smo (smoothened, frizzled class receptor)
- gatad2b (GATA zinc finger domain containing 2B)
- qkia (QKI, KH domain containing, RNA binding a)
- sufu (suppressor of fused homolog (Drosophila))
- ip6k2a (inositol hexakisphosphate kinase 2a)
- drc4 (dynein regulatory complex subunit 4)

Gene list: regulation of smoothened signaling pathway (GO:0008589)
